GO0006467 protein thiol disulfide exchange
Homo sapiens, miEAA, miRWalk GO mature

microRNAs (12):
- hsa-let-7b-5p
- hsa-let-7e-5p
- hsa-miR-106b-3p
- hsa-miR-106b-5p
- hsa-miR-124-3p
- hsa-miR-182-5p
- hsa-miR-26b-5p
- hsa-miR-296-3p
- hsa-miR-335-5p
- hsa-miR-33a-5p
- hsa-miR-877-3p
- hsa-miR-98-5p
